Organism: Arabidopsis thaliana
Source: AGRIS AtRegNet

DAP-seq targets, PMID 27203113 (2307):
AT2G25120, AT1G22403, AT3G10912, AT1G69170, AT5G35777, AG, AT3G62860, AT2G31690, IGMT5, AT1G33750, AT5G01170, MIR862, CLT2, AT2G04852, OFP12, BAS1, HAI1, CBL2, AT3G29240, AT3G27400, TBL9, AT1G17410, AT1G49840, AT5G05550, CIPK16,
AT1G03140, AVP1, REN1, NDT2, AT2G28510, AT4G15020, RVE1, AT3G59110, AT1G48080, AT4G08550, EMB3120, AT5G64030, NIP2, LUP1, ATS3, AT5G66770, MYB49, CDL1, AT3G28420, NEK6, AT5G58900, AT1G06148, AT3G07340, AT5G57567, AT3G01329,
AT3G58140, AT5G18310, AT3G24510, ERF10, AT5G23250, ZW9, AT5G34930, AT4G30900, AT5G19120, AT5G53330, ADF5, AT5G27760, SERAT2;1, CAX3, AT5G56140, AT3G09890, PIL5, AT2G27460, CIPK4, AT2G36470, AAE16, AT3G56880, CNX7, AT3G30160, STP2,
PLA-I{beta]2, EMB2771, CYP71B19, ARG1, AT2G18570, MIR839, AT5G49840, AT3G22970, AT1G42620, AT3G22700, AT5G17350, BGLU27, AT1G63750, AT4G32480, TH7, CYP86A7, AT3G28590, AT2G25737, AT5G08670, SESA3, AT4G06549, NAC061, DGK2, AT5G51830, AT3G42160,
AT3G01860, AT4G34180, AT5G14080, AT3G26130, CYP71A16, AT3G27831, TPS10, ROPGEF6, NAC032, GolS6, RAB28, AT5G47830, AT1G65250, AT5G45880, ST2A, HYR1, AT3G21600, AIRP2, SGB1, AT2G39170, AT5G48830, AT5G49700, GSL09, AT3G59020, AT5G22050,
AT1G33420, NAC057, AT3G05155, AT3G15480, AtIPCS1, AT2G22590, PBCP, CHX21, AT1G68500, ASG3, PMEPCRF, GAMT1, WRKY62, AT1G58310, AT3G20555, AT3G04640, SHA1, AT1G35890, GGT4, AT1G04171, PRA1.A3, AT1G50970, AT5G11930, ATAF2, RALFL32,
AT2G07505, AT5G28056, AT3G15940, YDA, AT5G45905, EXL6, scpl25, AT5G01050, AT4G26542, CRK42, AT5G66910, HON5, PANC, AT3G27886, scpl2, AT5G67410, AT1G16870, MEE3, AT4G33905, AT2G35880, AT5G52500, GATA15, AT1G75730, AT1G19030, ATRER1C1,
CBL10, LYK4, AT5G66740, AGP20, LBD18, AT5G18980, TSO1, AT5G08440, AT3G49970, KUF1, AT3G22720, AT3G17070, AT1G34040, CYP706A7, TBL42, AT1G12500, WRKY51, UBC6, AT4G24530, ABI3, AT1G77730, 4CL2, AT1G54920, AT2G20835, AT1G16800,
AT3G51760, AT2G21040, AT5G63390, CPI1, FLA16, MIR396b, AT4G35905, AT3G59330, AT3G08670, AT3G02370, SURF1, AT2G40130, HB28, BGAL7, AT1G18210, AT2G12470, JAC1, AT2G46995, AT3G28040, AT2G29810, GA2OX8, AT1G13470, AT5G49050, AT2G29800, AT1G04800,
AT1G78280, UMAMIT29, WAVH1, AT1G17620, AT5G60010, AT4G14280, GLYI4, LBD16, AT4G17800, MEF22, AT5G66720, FUS5, UK/UPRT1, AT4G35270, CYP86A2, AT2G44280, ZF2, AT3G43050, AT2G33630, MAN2, AMY2, AT3G27330, SYP122, AT3G53850, AT2G27180,
AT2G12410, AT4G12050, ABCC8, AT3G24518, AT2G39430, UGT75B1, AT2G34510, AT1G14960, DIN2, AT5G38790, HMGS, AT1G80290, AT5G65340, FLA18, AT3G13700, AT4G17310, AT4G26130, AT1G77932, ARAD2, AT1G10095, AT3G20640, AT1G48090, CKX5, AT2G07880, AT5G18200,
AT1G25400, AT5G47455, AT4G19970, AT1G47300, PRR3, AT1G44740, AT2G43700, AT3G49200, AT4G13530, AT3G51670, AT2G32905, KT1, ABCG1, HWI1, AT1G19680, AT5G36200, AT1G26130, AT5G19390, AT2G23650, SIB2, AT5G25930, AT1G04000, AT1G60670, TBL22, GBF6,
ATLP-1, AACT1, DGK3, AT1G52000, DEG12, SIP1, VIT1, MGT7, LRL2, ADT4, WRKY53, SSI2, AT2G42760, PIL6, PMDH2, AT5G41980, AT2G17860, AT3G52765, NF-YB6, AT4G29000, AT3G59270, MEE15, AT1G69910, AT4G16400, NIMIN1,
NF-YC9, AT5G38500, NF-YB11, MPL1, AT1G56555, AT2G13460, AT4G22800, BAP2, AT2G05760, AT3G52690, NRT2:1, CYP81D4, ERF5, AT3G49520, LSD1, AT4G36790, AT4G11990, SDG29, CLPP4, AT5G37540, AT4G39880, HIPL2, MYB12, SPS2, AT4G18920,
AT4G09920, GMI1, AT4G23970, CYP86A4, AT3G19070, RHA1A, CBL5, AT5G52430, LBA1, AT5G52220, AT5G59990, WIN1, EC1.1, AT4G08956, ARL, AT1G79160, AT4G16630, AT2G35840, AT5G57625, AT4G14060, AT3G07510, AT5G05790, AT5G62760, AT5G43211, AT3G29230,
AT4G35670, AT1G22600, AUX1, AT3G02065, AT3G52050, AT1G78410, AT5G19110, ATK2, AT3G28330, AT4G16330, AGL20, AT3G22560, AT3G56140, AT3G17152, DRT100, AT1G65130, AT5G14370, BEH4, XTH33, AT4G29110, ACR12, AT1G11090, AT1G16670, AT4G11970, PYL7,
PRPL28, AT1G02020, AT2G03300, GLDH, AT2G21235, AT1G29660, AT5G63300, NAC012, AGO4, AT2G38010, DREB2C, KUP6, AT1G60095, PPa2, HPR, AT1G59790, AT2G01640, AT2G44304, AT1G15120, UGT84A1, cPT6, NPC2, GATA13, CYP86A8, AT2G17050,
ACS5, AT5G40460, AT5G23405, FLC, LAC10, AT1G56120, AT3G15700, AT4G11190, AT3G15930, PIP5K2, GLTP3, AT3G56870, AT3G24180, AT1G76800, CHIA, AT3G02010, IQD13, UCH1, SPDS2, NPR3, RTM2, AT5G54980, cPT5, AT1G31240, AT2G19890,
AT1G12451, AGO5, AT2G43760, CIPK22, TPK4, AT1G32172, AT4G36850, HAM3, MS5, AT2G20250, AT4G08555, ZFP2, DCAF1, LACS7, MUR3, AT2G39400, AT2G34355, UGT73B1, HOG1, AT5G64552, AT2G04740, ATATH8, AT3G13930, NIA2, ERF8,
NAC3, AT1G22110, AT3G11325, AT1G18950, AT1G70720, CLE27, AT2G47680, MAPKKK6, GIP1, AT1G11320, AT4G26095, AT2G27229, AT3G61280, BEH1, AT5G35555, AT5G65170, AT2G23890, CRA1, AT1G30820, ZF14, ERF9, IDD11, SQE6, AT1G63295, AT2G34340,
AT2G04395, RLP32, DEAR2, ATS, SAR3, AT2G28200, AT1G78230, CYP72A13, AT1G69110, NET1A, AT4G02450, CBSX5, HSL1, AT3G49820, AT2G39865, BGLU17, AT1G41870, AT2G22610, AT5G03400, AT2G16405, AT1G03700, AT3G30170, AT1G79420, AT5G06750, AT4G02000,
WIP2, AT1G35380, ARF10, AT5G07170, AT1G66810, AT2G16540, 4CL5, AT5G42510, AT5G67620, AT5G27870, AT5G03820, DGL, AT1G18780, AT2G27389, CYP96A15, AT5G54540, AT5G60050, GLR1.3, GATA2, AT3G19870, AT5G48700, BMY2, UMAMIT20, AT3G28510, VHA-A3,
AT2G38680, AT1G23040, AT1G61260, AT3G09730, CRK36, TTL, AMSH1, ABA3, AT2G45630, AT3G13610, AT3G11580, AT1G49990, AT2G05920, AT5G46874, LpxB, PEL3, AT1G61970, AT5G01760, AT4G39140, AT5G40670, AT4G14620, AT1G78910, TPS11, AT5G58410, AT4G02300,
ANAC087, AT1G26390, AT1G62420, SUO, AT5G58750, AT1G80530, PFI, UGE1, PTAC17, AT1G30282, AT1G33760, AT1G55380, IWS1, AT5G65650, AT5G61340, AT4G19420, AT5G35425, AT1G47670, MKK9, AT2G46300, AT4G34930, PP2-A1, AT1G58265, AT4G15260, AT5G28821,
AT2G36300, AT2G16955, AT3G58640, NIP1;2, AT1G78010, AT1G30475, WRKY66, AT1G47860, AT4G21950, AT4G03150, AT2G40430, NIP4;1, AT4G00870, ERF15, AT3G58795, ACS2, DOF2.4, AT4G38280, ATG8G, BRI1, TLL1, GATL3, AT2G43261, AT3G11560, SNRK2.3,
AT3G06130, DJ1A, MRL7, OFP16, PSK1, CIPK25, AT5G11940, CIPK12, AT3G06840, WRKY70, RTFL9, AILP1, TPPJ, SLY2, AT2G30820, AT1G55410, RHD4, AT1G60010, AT2G46550, AT5G65925, AT4G02830, emb2004, RBOHD, AT2G28480, AT1G10020,
NUA, CCD1, AT4G22870, ABO6, AT3G14205, MYB86, AT4G32800, AT3G52510, CCT, HEXO3, AT3G08570, AT3G12430, AT5G11070, BZIP53, AT1G47970, AT2G40435, PIL2, CYCD3;3, AT3G53402, AT1G10180, AT5G67010, SPS2F, AT2G36030, AT3G54200, AT5G44760,
AT1G26200, TPR2, PSAN, ASY3, PR1, TIN1, AT5G61520, AT4G08967, AT1G60130, UMAMIT36, AT3G51930, CYP71A20, BTI1, AT1G77960, MUR1, AT5G23950, AT3G46570, MYB111, CM1, AT3G11825, AT1G23440, AT5G42110, AT4G36500, NAC019, AT3G10510,
PEX12, KCO2, FLK, AT1G09665, TERT, LAC13, CALS1, VND7, AT3G23530, AT5G37445, OPS, BASL, AT3G25725, TGG2, AT2G01410, AT2G43500, AT4G18820, AT5G56975, AT2G48020, TCP10, IDD12, AT3G05220, GMD1, AT1G06010, AT2G16310,
AT1G66553, AT5G33402, AT4G34920, AT3G05640, AT3G30733, AT1G11120, AT3G26240, CYP81D11, XND1, AlaAT1, TCP5, AT4G01730, IQD18, PLP9, NHX3, HUA2, PID2, AT4G08210, ZAT, AT4G31790, ATK3, CIPK23, GILP, CAF1b, ANTR2,
ABCA7, bZIP52, AT2G01023, AT5G55045, AT1G04040, ADT5, TOC1, AT2G11910, AT1G11608, TTL4, ZIP5, AT3G25810, AT4G03565, EIF3C, RLT2, ABCB3, AT4G16640, SULTR3;1, AT4G36010, RTL3, MYB305, SHT, AT2G17000, TEL1, AT1G77145,
AT3G03400, PGP10, AtPOT1a, IAA6, AT3G05260, AT1G50450, AT5G48900, AT4G28790, LBD31, ATIM, AT3G28310, WRKY23, WRKY11, AGO2, AT1G14490, AT1G62181, AT4G21926, AT1G08900, ALDH3F1, AT3G19920, GATA19, PHR1, AT1G27050, AT5G07610, HCEF1,
RBR1, SSP5, UVH3, AT3G20700, ERF6, AT5G51390, AT2G44800, AT5G09800, AT4G29030, AT5G25530, CBSX4, AT1G11770, AT4G21010, GALS3, NIMIN-2, AT2G25380, DFL1, scpl29, AT5G47180, AT3G04270, AT4G29100, XTH28, PG1, AT5G41580, AT2G06822,
AT5G03350, PG2, AT4G40000, AT5G35690, AT3G26539, AT4G32295, BBX29, AT4G34588, GRX480, AT2G17060, SKIP5, AT2G21340, AT1G73885, AT4G28380, OPCL1, OTP85, AT3G21781, PHT1;2, AT3G14880, MYB105, AT1G35840, AT5G62720, TAF6B, AT2G15590, COL9,
GGPS4, AT1G77855, AT3G50850, AT3G11640, AT3G59765, UKL2, PIP5K6, AT3G44190, EIF3K, G6PD2, HP6, AT5G11242, ATZW10, AT3G11280, AT4G06710, EXL5, AT3G10310, GSTF6, GGR, AT4G24610, AT1G20500, AT3G63233, AT3G62650, RDUF1, ETC1,
CYP89A5, AT5G37560, AAE5, AT5G40316, AT5G38570, AT4G18000, RD21A, LPA1, CB5-C, SESA2, AT3G21933, AT4G35720, GRP3S, RAD9, RPL27, AT4G01860, WRKY67, PIP2E, SIM, GA1, AT1G26750, AT2G48160, TPS1, AT3G47875, ARI11,
ELIP1, PUM21, PERK1, AT3G14380, AT1G30784, AT4G25620, AT2G21430, PAP19, AT5G45850, AMT1;2, SPL4, AT2G47010, APRR2, AT1G48700, E13L3, AT3G25130, AT3G26370, AT3G44080, AT5G07260, SDG14, AT1G48750, AT1G03220, PRP4, AT1G13930, AT4G14020,
DAW1, AT5G39490, AT1G61370, IQD1, JAL33, AT5G39770, AT1G31319, GGH3, AT5G57950, SEP3, AT4G34480, ABO3, AT1G14950, AT1G52590, AT1G20490, AT5G32440, AT5G61190, AT2G20320, AT3G42580, YUC6, AT5G23100, AT5G42500, AT5G01542, DAD1, EX1,
PSRP3/1, AT1G48100, NPR4, RLK, BBD1, CYP76C1, AT1G68470, AT1G18773, AT1G63300, AT1G56060, CLC-B, SPPL2, AT1G02540, AT5G03750, AT2G27775, AT4G27790, AT4G36560, AT1G16500, AT5G40290, AT4G30400, AT4G16870, AT2G23200, ATAF1, LACS9, PCK2,
TEL2, UGT73B4, LHT7, AT5G16700, RSL4, ARD3, AT4G38310, AT1G73130, AT1G60380, AT1G69250, AT1G35220, AT1G06030, AT5G38197, AT3G09010, PRA8, AT4G37895, AT1G21680, CYP81F2, MIR419, AT3G27360, NOXY38, AT5G09840, AT5G01470, PSY1, AT5G64480,
TCP4, RPI2, AT1G76010, TOC132, CEP1, AT3G61035, MYB3R-3, AT4G25835, PYK10, AT4G12830, URE, CHX24, AT3G06870, AT2G36940, FUS3, FOLB2, AT1G33785, AT5G07940, CYP78A8, AT5G37710, AT3G30380, AT5G37460, CYP714A1, AHL19, AT5G60680,
AT3G51000, AT1G76600, AT1G16760, AT3G54190, LURP1, AT3G46420, NAC066, AGF2, AT3G12130, AT1G50590, FASS, AT5G66790, NCED2, AT3G52360, AT2G39790, AT4G18205, AT1G60730, AUG5, AT2G32870, AT1G04420, AT2G15610, AT1G07480, AT3G22845, UGT71B5, RAB1C,
AT1G22767, AT1G09750, AT3G05193, GGPS6, AT1G63206, CXE16, AT5G22090, TCP17, AKN2, OFP7, HAT14, AT3G19020, RABA4C, MYB119, AT1G55440, AT2G22820, CLASP, XCP1, AGP27, AT5G45180, AT5G49990, AT5G17750, AT5G28468, PP5.2, AT2G48075,
AT1G54310, AT1G48820, AT3G55020, P5CS1, CBF4, AT5G64550, AtATG18a, AT5G14390, AT4G17900, AAE14, IQD29, PC1, AT3G17940, AT1G29195, PUP10, AT2G29780, SRF3, AT4G36460, PUX3, ABCG38, AT4G38552, AT1G77220, AT2G02440, AT1G80580, AT4G27652,
AT2G47485, AT1G13609, AT3G19240, AT1G15670, AT1G31150, ISU1, NERD, BAP1, HSFB3, AT2G44300, AT1G19210, HTA13, CRU3, SAD2, AT1G26900, AT1G35210, ZF1, NCED4, MYB23, AT2G24440, AT2G28660, AT3G57540, GSTF12, AT3G53400, PIN6,
AT1G67760, AT2G29770, bHLH071, AGP10, ALMT9, PRA7, CYCD7;1, AT3G16280, ATPMEPCRB, KCO1, MIR156e, AT3G06470, BAM6, AT3G59340, PIRL8, TIL, AGC2-1, AT5G66260, AT5G44440, AT1G49260, CYP72A15, mMDH2, AT1G53640, EXL3, NAC2,
PAP3, AGT2, AT4G32950, TDT, AT1G04501, APG5, AT1G67820, AT1G74140, AT3G33058, HB32, AT4G36600, AT4G26480, HMA5, AT3G47610, AT5G43540, AT5G16340, MEE34, UGT76C2, AT5G18800, AT5G06220, AT3G57830, GIK, AT3G33055, TPPH, AT5G62820,
AT1G11230, AT1G05040, AT4G29090, AT4G20760, AT2G18830, TBP1, AT5G57500, AT5G41550, AT5G17730, HSD5, AT3G62220, AT3G16750, LOX5, AT3G61690, AT2G39870, LCR66, ATERDJ3B, ERD2, AT1G27660, AT3G49370, APG8A, p24beta2, LSU3, AT4G16750, ALPHA-VPE,
AT4G02090, AT5G28520, AT5G49370, EC1.3, AT5G59050, SDR3, HCF101, MIR426, CKX2, UGT88A1, AT1G77280, AT2G05800, AT1G11670, AT2G41710, SBTI1.1, AT3G45180, CAF1, AT1G67930, AT2G17115, MRPL11, FRL2, AT1G64500, PKR2, STP14, ACA5,
AT1G20280, AT3G06070, AT2G31520, AT5G17760, AT5G22210, PYL6, AT1G70030, AT1G50930, AT1G23160, AT3G23245, AT3G50651, CYP709B2, AT4G26255, AT4G14600, CYP71B24, AT2G04047, AT1G50732, AT1G48560, CNI1, IDD4, AT5G07970, ERF2, AT1G02210, ZIF1, AT2G25970,
EDA31, PRN, CYP97A3, AT4G05500, ETP1, AT1G16770, AT1G62370, EDA12, TRFL8, ZFP4, AT3G59415, AT2G43480, AT1G05370, AT3G25715, ECP63, AT1G48400, AT3G22968, AT4G10500, AT2G38380, CHX27, AT3G10840, AT5G04270, AT2G30766, AT5G49860, AT1G64035,
AT5G04310, FT, ARAD1, AT5G39350, AT3G20898, CLV3, AT1G05020, AT2G24140, AT1G22730, AT1G61840, CYP71A13, AT3G29033, AT3G49790, MAPKKK7, AT2G16980, SESA5, AT2G46630, SVL1, AT3G29156, GS1, PEN2, AT3G13223, GRXS13, AT4G19160, AT4G05497,
AT2G32360, AT4G28170, HST, AT3G11100, AT1G25550, AT4G22592, MIR408, VTE5, AT4G00752, CCoAOMT1, RCI3, AT5G47590, AT3G55240, AT2G13080, ftsh3, AT2G30840, BGLU28, MYB107, AT2G20080, NTT, SHR, AT3G29781, ADF9, AT1G65720, OBP1,
AT1G52320, AT4G17620, AT1G14640, SQP1, FH6, RR22, AT4G01810, ALDH2C4, AT1G08670, STP1, AT5G17440, AT1G45063, AT1G65845, MIR168b, AT5G21280, AT3G01170, AFH14, AT1G78110, SRG3, HDA9, GSTU7, AT3G60490, AT3G26140, AT4G05380, ASP3,
AT3G54400, AT3G11800, AT1G58230, AT2G18520, AT1G02360, AT4G35430, AT5G27690, RIPK, AT3G08780, ESR1, AT2G09800, AT1G36925, AT5G03230, AT5G57123, NACA5, ACDO1, EMB93, CYP705A5, AT2G05025, MFP2, BHLH32, HSA32, AT4G03920, AT5G28145, AT3G52060,
AT3G59040, NRT2.4, ZIP2, AT5G54910, DAR7, OPR3, SYP61, ATMS1, APR3, SCRL19, AT5G35526, OTLD1, AT4G35070, AT3G46375, AT5G42250, AT2G42560, AT4G35080, AT5G61820, AT5G07020, AT5G36930, AT5G49180, TPPC, OFP10, AT3G27270, GALS2,
NAC076, HSP90.1, TAS3, BXL3, AT1G21290, CKX4, AT2G37140, AT1G69570, AT1G21475, AT2G23755, AT3G61260, TUB5, AT1G11220, AT3G03080, AT2G46375, MIR158a, AT4G21240, AT4G32380, NST1, AT3G10910, AT1G70380, GolS10, AT5G03000, AT1G17450, MMP,
AT3G06750, RIBA2, AT3G47980, AT1G27060, AT1G77200, AT3G48240, AT2G15740, TTL1, AT2G13580, AT4G16920, AT1G64530, AT2G40530, AT5G24210, AT1G72290, NIG1, AT5G38460, AT5G13760, AT3G20240, AT4G18596, AT3G42174, AT4G00905, MIR158b, AGL8, AT5G40800, AT4G13100,
AER, AT5G15500, AT1G80910, AT1G68670, AT5G49560, AT4G10070, AT2G36220, RTFL8, AT4G27360, B70, AT2G12730, AT3G47830, GH9B13, AT4G23090, MYB43, AT5G45630, STV1, AT1G74830, MS1, NAC047, ECIP1, AT4G04313, AT4G28815, AT1G08890, CPD,
AT4G29520, ATSYTF, AT5G11990, SVL2, AT1G67340, SEC8, AT3G52630, AT4G20080, CYP710A2, AT1G75590, MNS2, AT3G62422, AT5G28285, ABCB9, AT1G67450, RHA1B, AT1G20030, AT1G22330, AT2G21960, AT4G10150, PPDK, ATG8B, AT5G26160, AT2G42150, EMB1968,
NRT2.2, AT5G14980, AT5G63740, GMII, UGT73D1, AT3G12880, AT5G67488, AT4G08455, ERF4, AT4G12915, ATCTH, AT4G29450, AT1G60990, AT4G13010, AT3G62580, AT5G46595, DOF4.7, AT1G67105, AT5G65130, AT2G41020, LIF2, ABCG34, AT5G25490, AT5G25080, AT1G73620,
PP2-A13, COI1, CRK5, AT1G69680, AT1G65920, CYP707A3, AT2G25052, AT1G54095, HSP17.6II, AT2G28625, HAC2, COL4, OVA6, NRP2, WRKY48, HO4, AT4G37420, AT4G09170, AT2G38510, AT2G36630, EMS1, SOB3, DAL1, AT3G41979, EXO70H8,
AT4G31510, FKF1, AT5G22700, RAB1A, CSR1, AT1G07280, DOF4.5, CAM3, UCP5, ESL1, PERK11, CYP735A1, AT5G05250, SK32, CYP79C2, RHS12, AT5G37980, TBL5, CYCD3;1, DEP, BOP2, ARF11, AT3G17100, LIN2, AT5G04960,
AT5G22450, TAA1, FLN2, AT1G53025, AT1G73210, AT2G28780, MOM, AT1G12440, AT3G62780, DUF6, ERF12, AT3G47230, SPPL4, AT1G15825, AT3G22800, AT2G17695, AT1G44050, MYB99, AT1G10150, AT3G18350, MRH6, TK1a, AT3G33169, AT5G25840, RLP57,
COR27, HDG3, PUP15, AT3G51020, ABCG25, UBC16, AT1G07030, ARR9, AT5G51770, WRKY6, AT1G67855, PMAT1, ABCG40, SMO1-2, AT2G38390, CYP706A4, AT2G07716, AT1G27921, AT1G02391, ABCI21, AT1G14120, AT3G53390, RLP3, GPX6, AT5G57655,
IQD22, AT1G48960, AT5G60520, JAL31, AT5G31804, AT1G44941, AT5G45650, AT5G27880, scpl20, AT2G36916, BSK11, RUP1, AT2G23060, SMC2, AT1G72350, LCR54, PHYLLO, AT4G12115, CSLA02, AT4G20230, AT1G51480, QWRF2, DIC3, MAPKKK18, PS1,
AT4G16430, AT5G05280, AT4G08330, AT1G06860, AT2G24560, AT5G54860, GH9A1, AT4G29850, CRK3, AT5G07090, GTA2, NUDT10, BES1, CRR3, EFR, EDR2, NRT1:2, HGO, MYB73, CYP96A12, BRG3, AT4G27900, AT5G02450, AT3G01850, AT4G29640,
AT5G67411, MYB84, AT1G16940, PDH-E1 BETA, AT1G17360, AT1G64380, AT5G03990, TUF, HINT 2, AT3G45530, AT4G36820, SCL3, NAC1, pPLAIIIbeta, AT1G76250, WR3, TOZ, MYB31, RDR2, AT3G42150, TAS1A, PRR5, CSLA11, AT2G24510, AT1G71840,
AT1G22080, DRP4B, ELF9, AT5G44060, DGK7, ATS9, TPS2, CWINV5, AT2G20670, ZYP1b, BRX-LIKE3, AT5G03370, YLS5, WNK6, AT5G26290, AT5G26810, AT5G33442, AT5G64490, AT5G41060, AT5G38290, emb1138, SWEETIE, AT4G18250, AT3G03280, DHAR2,
BEL1, MYB2, PUP4, AT2G29260, RKP, UBC32, PER64, SPK1, AT5G14730, AT4G18340, AT3G03680, AT2G18480, HB-7, AT4G31630, AT2G22880, PNC2, AT1G69800, AT5G09280, ABCB28, AT2G37950, GSL1, EMB2271, AT5G04480, UGT74F2, AT4G39756,
AT5G04020, ICL, AT5G63520, MC9, DEG3, AT1G64255, AT1G11800, AT4G11350, AT1G72800, AT2G01913, AT3G55605, AT5G06670, VHP2;2, AT5G41850, GH3.3, AT5G14140, AT5G43150, AT5G16980, AT1G13340, TK1b, CLE3, CLE8, DSPTP1, AT1G32890, ABCB12,
CYP96A10, AT5G57510, AT1G49850, ACA9, STP6, AT1G11210, AT2G47720, AT2G30230, PSD3, AT4G24130, AT5G59740, AT2G41610, AT4G02940, SR1, AT2G41870, AT5G44569, AT2G43120, AT1G30515, AT3G20820, AT1G01250, AT2G03955, AT5G44255, MGL, AT4G33420, AT1G08735,
RH1, AT2G11950, LON4, AT5G17000, DCL2, XRN2, AT1G18335, BRXL4, AT1G75870, RGL1, ANK, RAC2, AT1G24140, AT2G30310, WRKY54, AT3G44810, ZIP4, AT2G20360, NQR, AT4G39570, AT5G64650, COL3, AT4G38480, AT5G42320, TBL37,
BETAG4, AT5G50175, AT3G33109, AT5G49680, NAC046, AT2G13272, AT5G07860, AT3G27809, AT5G13900, GLR2.4, AT5G43870, AT2G31740, AMY3, AT1G72530, AT2G05790, APRL7, AT5G24580, CES, AT1G56145, FLA17, AT3G63020, KPL, AT4G11876, THA1, AT3G59580,
CEJ1, ZIP7, AT2G39415, UGT73B5, AT2G07000, ATHM2, AT1G76240, AT5G05282, AT1G02810, AT5G17073, ETR1, AT5G16140, AT4G27450, AT4G26680, ATCSLA15, VSP2, AT2G45040, AT5G41900, OLEO3, GRF2, AT3G57620, AT4G28920, AT2G03380, AT1G14130, PID,
AT1G27461, UBP13, AT5G43910, AT1G09800, AT3G06310, AT1G06070, AT5G67200, CRU2, MYB116, AT5G05600, AT2G36780, AT1G51540, JAZ11, AT1G22750, AT5G18940, AT4G15270, AT1G28080, UGT73B3, AT1G61890, HAOX1, AT3G25610, AT1G67250, NAC102, DEG4, AT3G07120,
ENODL1, AT1G17970, AT4G25330, AT5G52960, SFH12, SPIK, AT2G02610, AT3G13310, NIA1, NFU1, LAC8, AT3G01690, GEA6, AT1G63240, AT1G03230, AT1G73875, DOGT1, AT1G73050, GH3.1, AT5G24350, AT2G27980, SPS1, ARI6, AT3G59850, AT4G34630,
AT5G49440, AT5G17100, AT1G80440, AT5G38540, LON3, ABCC4, EXO70H1, AT3G03550, AT1G77040, SPT, AT1G32780, AT1G29120, CUC3, SUP, AT5G38000, GolS1, PSAE-1, AT3G01310, AT5G13250, KCS3, AT2G13125, AT5G03285, AT5G06520, AT1G68810, IKU1,
IQD26, AT3G62990, AT1G09660, AT4G02320, AT4G04635, AT5G54148, OPR1, GBF3, FAD3, AT5G16740, PUM20, XTH30, AP4.3A, PERK14, CYP706A3, SBT3.3, RLK902, WRKY28, GDPD2, AT3G09550, ZFP6, AT3G09930, AT1G07500, MYB74, AT4G14165,
AT1G28135, ORG1, FBS1, AT4G13970, HB-8, GSTU22, AT5G01030, LAC1, UPL7, EBF1, AT5G22490, AT5G42280, AT2G14180, CCR1, AT5G66050, PLDDELTA, AT4G23530, AT3G57970, AT5G63130, AHL22, AT2G19410, STY8, AT3G25727, AT5G51490, AT3G61750,
HDG8, AT2G13350, SOL1, AT5G14690, DOF1, CALS5, AT5G01070, AT5G26114, AT3G14067, AT3G55680, AT4G24630, AT1G05450, CDF2, AT2G41410, AT3G11110, PFK2, CRF6, TPPG, NSP1, SPA1, AT5G01200, NDT1, AT4G00610, WOX11, AT1G14330,
OTP81, AT2G15320, GATA10, AT2G14520, APX1, UMAMIT3, AT2G33690, AT1G30473, WES1, AT4G18255, AT5G27460, TET14, AT1G34050, EXLB1, AT5G21130, AT5G09225, hemb2, UGT72B3, TFL2, AT4G32030, CPSF160, AT1G26773, CCP2, UMAMIT12, AT3G12460,
AT2G47640, AT2G21905, AT4G16447, AT2G42365, AT4G24265, NAC004, AT1G24530, AT4G30260, AT5G61997, AT5G18450, AT1G01225, AT2G27310, GT2, BPC3, SHL1, PLL3, AT5G01210, AT4G23880, AT5G44020, AT4G14900, AT5G02520, AT1G66110, CYP96A14P, AT2G42750, TAS1B,
EXPA1, 4CL1, AT5G33330, NAC014, AT3G45638, KNAT4, PYL4, CYP78A9, NAKR3, YUC1, AT5G46295, MEF18, TTL3, AT3G03420, AT4G16745, AT1G15130, MYB121, AT1G11920, AT3G21340, PDH-E1 ALPHA, ARGOS, AT4G22230, AT5G49525, AT3G05937, LBD20,
AT4G38330, GRI, AT4G22170, STY17, MGDC, DER1, FAP1, AT5G35735, BOR4, AT2G17940, AT1G30280, AT2G41790, LPR1, AT1G36225, RDR1, NTL8, AT2G42955, AT2G33490, ATK1, AT3G50800, AT1G51355, AT4G33980, AT3G28350, SLD2, AT3G25597,
AT5G66860, YUC5, RABA4a, FRS3, AT5G61560, AT2G39950, AT1G69890, AT1G63480, AT2G17670, AT3G02430, OFP6, PDIL2-2, AT4G38340, SPHK1, AT1G56242, UMAMIT28, TSF, MIOX4, MEE38, AT5G22560, AT5G64970, ASPGB1, AT2G31080, AT1G18265, CYP94B1,
NAC089, AT3G44717, OCP3, SIB1, AT3G61820, AT5G65445, AT5G09720, ZIP10, AT5G51670, AT1G05785, AT5G35798, AT5G07870, AT2G44290, PTAC13, AT4G22285, AT2G14080, BEE1, AT1G68300, PSI-P, WAVH2, ALA1, CID8, HISN5B, VAB1, EDA8,
LCR11, HDG12, CYP705A24, PME2, FZL, PYL2, ATTPPA, AT4G10940, AT1G11040, MLP165, SETH1, TCP15, DHDPS1, MYB70, BR6OX2, ATG3, AT5G43020, AT5G27920, AT1G54700, AT4G14622, AT2G41150, 4CL3, ABCC14, MCM2, AT3G23900,
AT2G12462, UMAMIT17, AT1G66480, eIF4E3, AT1G29640, AT1G79170, AT5G47225, AT2G16760, GSTU1, DMR6, AGC1.5, AT3G61980, AT5G51500, AT3G18060, ATL63, AT5G64180, AT5G02025, AT1G58020, AT2G24420, GXMT1, MIR397a, PCNA1, BBX27, MYB15, AT5G58680,
TAR1, AT2G43890, AT1G20970, AT5G03100, AT5G66053, LBD1, ATBRXL2, AT5G56800, TGG1, DIN10, AtS40-3, SDR2, CYP81F3, KRP6, AT1G52330, AT3G60670, AT1G12050, AT4G22560, HEME2, AT3G12900, AT2G16670, XPL1, JKD, AT5G09830, AT4G28800,
PSAE-2, AT5G51110, AT2G37610, LFY, CYP89A6, MP, AT3G48390, AT1G68180, MAX2, AT4G20730, AT4G21903, AT1G41760, CYP71A28, FH8, AT4G16140, AT3G41761, AT5G14470, ASP5, AT4G15520, FUS6, AT2G10802, AT1G69550, AT1G12340, AT1G68850, GLR2.7,
AT5G40470, AT5G28240, AT1G56210, LBD37, ATPMEPCRC, AT5G35910, AT5G49100, AT3G46960, AT2G27340, AT1G26090, ACA2, MLP328, AT5G66780, AT3G43146, AT2G01010, AT3G03790, AT3G14320, FKD1, MCCA, RGF5, AT1G35400, LOV1, AT5G23890, AT3G23060, AT1G77640,
AT1G34420, RFL1, AT4G24160, AT5G37690, AT3G57020, AT5G14120, GBF2

Transcription factor: OBF5 (AT5G06960)
